# ZBTB20 (zinc finger and BTB domain containing 20) (part 1 of 2)

Organism: Homo sapiens
Source: TFLink, small- and large-scale evidence

Targets (3694):
PRRG1, ZNF507, PPP1R14A, PAWR, TRIM33, CEP192, CCDC74A, MAK16, STAG2, PSMF1, BACE1, ZNF783, KAZN, PLAA, EEF1A1, DCTN5, SNX24, ODC1, CSPP1, KPNA1, ZBTB4, KAT2B, CRELD1, ECPAS, SIRT1,
SPAG1, EGLN3, TAS1R3, CDKN1B, FBXW9, ZNF609, METTL1, COX6B1, RGL1, NAT9, FBN2, ACTL6A, PURG, PIGZ, NUP188, LAMTOR5, CAPZB, NRP1, JMY, SPIN2B, KIF2A, P3H3, TSPAN4, RPL22L1, CNOT1,
EHD1, ZNF668, KMT5A, VPS11, ZDHHC23, CLIC4, HSD11B2, ACACA, MTM1, FAM53B, MRPL33, PARP10, SRR, PRKCZ, PPP4R1, MFN2, IL12B, KIFC2, PFKP, CDC42, NPY2R, E2F3, XKR6, PHF10, ENPP3,
RBM6, NCAPD3, TSFM, TIGD6, GALNT10, ALKBH7, FDFT1, TMEM218, RPF2, POR, ITFG2, WDR1, PHF13, ANKRD13D, CLNS1A, SLC37A3, KDM3A, PABIR1, SCLY, GLOD4, EDF1, GPRASP3, ITM2C, VPS25, APEH,
NLRC5, LIAS, C10orf143, NFE2L1, LGI3, MAPK9, TXNL1, ARHGEF40, SPATS2L, SHFL, CTPS1, PPIH, VPS35L, YES1, TMEM219, CFAP263, ITPK1, GALNT4, ZC3H18, ANO10, GFOD2, MAP2K3, NOCT, RPS10-NUDT3, MAFG,
GID8, WTAP, LDHC, AP3S1, TPGS1, ERO1A, SRRM5, COQ5, AOPEP, STARD9, MBD4, HACE1, FBXO16, MELTF, ERC1, PPP1R9A, PDE11A, RAP1B, PEDS1-UBE2V1, STX16, ZFPL1, TOMM40, PANK4, BBS2, CDK11A,
DIP2C, TIPIN, SFRP5, TRIB1, ADNP2, EPCAM, STARD8, LMBR1L, SUPT3H, DYRK1A, AFF4, AK9, SLC44A1, UBA2, KANSL1, DIPK2A, RAMP2, TGFBRAP1, ZNF185, CSNK2B, MVK, FBXO45, CNTNAP1, RAD9A, ANKRD13A,
ERGIC3, ANKRD49, ARHGEF7, MBOAT2, VAMP2, NEURL1B, PLPP6, IL6, YBX1, TULP3, HECW2, CHKB, SYT2, SCRIB, ATP1A3, FAM47E, CRYZL1, MTFP1, BKGD, CDK8, IGFBP2, SYT8, MTFR1L, EPHB1, MXD4,
RALGPS1, HHEX, ST8SIA2, FBXO3, SLC4A8, VPS45, GART, ELOC, SPAG9, PEX11B, HIF1A, GALNT13, GTF3C6, SERTAD4, CMSS1, HSPE1, PRC1, RPUSD1, MLYCD, MAN2C1, POLA1, UBL4A, NTN4, TBC1D22A, JAZF1,
CENPP, ZNF263, RABGAP1L, COPS7B, MKS1, PIGC, CLN8, OXSM, UBTD2, LRRC42, ENTR1, YWHAQ, SRM, ROPN1L, CDK6, PPM1N, FLT3, NLGN2, DPY19L4, GPN1, ATP23, MAPK14, REEP1, SCARB1, SYNE1,
PRPSAP1, ZBTB10, AMMECR1, ELF2, C22orf46P, MTTP, SOD1, MAPDA, ANKRD13B, NRBP1, PARVB, CDK18, PLCXD1, PYCR3, VIM, PFN2, ADAMTS3, EFCAB7, WDR82, PCMTD2, ZBTB2, ZNF790, SMAD6, TM9SF1, BHLHA15,
UQCR11, ATRAID, PIGBOS1, TMEM70, LAPTM4B, H2BC11, UNC45A, PACSIN3, DIS3, KCNK1, FMNL2, CFAP97, SCYL2, ZNF792, TCF19, PSIP1, C7orf25, IMPDH1, LMNB1, UNC79, ERBIN, PIK3C2A, ASNS, SNX33, TMEM138,
CCDC125, NME2, DENND2A, ZNF217, FAM117B, NDUFA13, ABCE1, SNAPC2, TIGD5, ANKRD52, XKR9, CNRIP1, CSGALNACT2, AMD1, TRIB2, FGFR2, RBM8A, FAM222B, ZFP64, DLG1, PHACTR2, NEK2, NDST1, GPAM, TNPO1,
ABHD11, IWS1, ULBP1, DCBLD2, GLS, LMNTD1, SPPL3, MICU3, CLIP1, PRUNE2, RAD21L1, CCNK, TLCD4-RWDD3, GPR85, STK32C, BRINP2, HLA-DPA1, VCPIP1, VANGL1, ITSN1, IL11, SLC61A1, PDPN, HDGFL3, POMGNT1,
ZBED6, NCBP2AS2, TRMU, TCF25, PNKD, DTYMK, ARFGEF1, ANKS6, FGFR1, PABPC1, MBIP, SLC60A2, ADAM10, MAL2, RPSA, PHLPP1, CDCA5, MSANTD2, EBPL, HSD11B1L, RDX, HIVEP3, MYO10, C3orf38, ZNF597,
NDUFA11, AIMP1, OLA1, PDS5B, LSM11, RNF2, CLASP2, RUBCN, RPL15, ACIN1, ACKR2, TMEM123, RABEP1, ZNF331, FTO, AXIN1, CRIP2, WEE1, TACC2, PIGH, CMPK2, CUL4A, VBP1, CLSTN1, SSBP3,
ZNF43, PPP1R13B, SMAD3, PIP4P2, RASSF4, HDAC10, TPRN, UBE2R2, MAN2B1, CMTM4, ZBED5, SAMD5, CEP112, CHAF1B, SPG21, CDC42BPA, WDR59, SGO1, CCDC117, GINS3, RBM20, ITGAE, DDX55, NDUFB9, CAMK2B,
RAB40C, NUP107, GPRC5A, CYTH3, BLOC1S1, HES7, ADNP, ALDH18A1, GNG7, LRRCC1, EIF2S2, IFT27, SLC39A6, FHIP2B, UBAP2, TGIF1, SYNE2, ATP8B1, IPO5, ZNF674, SSUH2, MICALL1, STT3A, HMGN4, RUNX1T1,
SFXN5, ADGRG1, LRP3, GPN3, SDHD, ANXA6, CCDC85A, SMG6, FOXP2, USP39, GRSF1, EIF2B1, NEK11, HPS4, TLE2, TMED1, SF1, NRG2, PSMD13, RNGTT, CIDEB, LACTB, NR1D1, CUX2, MIDEAS,
RCBTB2, SNX11, LDHD, GCHFR, COX19, CDH4, COPE, FNDC3B, NUF2, PIP5KL1, NCAPD2, PRPF38B, EMC6, DIABLO, NFX1, PCSK6, METTL18, AARSD1, NMD3, PTPRF, SLC26A6, UBN1, TRAM1, CGNL1, IRX3,
SMAGP, MECR, RNF31, PRIMPOL, TMEM268, PSMA6, PTPN13, RIBC1, DCBLD1, PHLDA3, ACBD3, SLC25A32, ANP32B, ASB13, SETD1B, RASAL1, KCNIP2, BCAR3, EMC10, PPP2R5A, RANBP9, SLC10A3, BPIFC, MAGI3, ERG28,
NAT1, VPS18, SLC66A3, GUCY1B1, GALNT6, ZBTB12, GFER, CCND1, SWT1, ELMOD1, ARRB2, PPP3R1, G6PC3, TP53BP2, TPST2, HSPB6, CHEK2, NTMT1, CCNY, METTL13, LGALS1, TMEM169, KAT6B, PPP4R3A, CPAMD8,
CCDC97, QKI, ZNF395, SLC25A30, ZFTRAF1, KLF16, MAT2B, GNG13, RPS26, DNAJB1, IQSEC1, PRKCSH, ZNF583, LEPR, CASP3, IZUMO4, NDRG2, ANKLE2, EPN3, USP22, KARS1, DAGLB, TRIB3, CYB561A3, STK35,
STIM1, MEIG1, WDR25, FBXO6, FIRRM, MLH1, CCDC150, ACSS3, CRACDL, KBTBD7, ZNF3, DELE1, KCTD2, FOSL2, ZFP36L1, CCDC121, CALCOCO2, ASB3, LRP10, CNPY2, U2AF2, MTHFD2L, MYNN, BMP1, WNK1,
SETBP1, FGF13, MRPS9, ADGRE5, LMF1, DENND2C, KCNS3, CZIB, ZMYND11, EEF1AKMT3, ARMC2, R3HDM2, PRR35, RASGRF2, LMNA, TNIP2, TMEM8B, GRM8, AMDHD1, SPATA6, GHR, GSR, CLPX, PIK3IP1, FKBP14,
ARHGEF4, CAP1, TCFL5, NCR3LG1, HOXB13, GNAZ, ANKRD36C, MACROD1, SLC23A2, IGF2, MDGA1, THUMPD1, HOXA4, PLEKHH3, EXD2, LARP1B, RABEP2, REV3L, KCNK2, HIRIP3, EFNA1, PEF1, DNAJB12, HDAC3, PRPF31,
DNMT3A, BORCS7, CD6, UBE2N, ARMH3, MTG1, ZBBX, LEKR1, ACOT8, SPRED1, POLR2B, G6PD, DOK1, PNPLA7, PARN, CD274, ILK, GNAI2, ZNF426, CDC37, HS3ST3A1, PIK3R1, GUSB, SLC9B1, WDR7,
TMEM39A, UBE3A, CASP9, ECI2, APBA2, HDGF, GNAS, B4GALT4, ZFX, TBXA2R, NUDC, TIAM1, ZNF441, PJA2, LARP6, GSE1, FDXR, PDGFC, CBX5, ESCO2, TLE4, SLC16A5, ARPC1A, GATM, ZNF286B,
ARHGEF3, PIAS4, MYO3A, ROR1, TM7SF2, STXBP5, TAF6, ATP11A, TNKS, HDHD3, BCO1, SP8, CASTOR3P, RNF217, SEC14L5, HMCES, DDX11, TMEM184B, BFSP1, CDKL5, HSD17B4, IGF2BP3, ARID5A, TCEA2, NR2C2,
CLK2, YIF1B, CPT1A, MIER3, TUB, AKAP8L, SEPTIN8, PRPF4, AMMECR1L, SYNCRIP, CSRNP2, AFG3L2, NDUFV1, POGK, CCDC25, HLA-F, ZBTB9, ARPP19, RWDD1, RALGDS, SLC20A2, LUC7L3, PRKACA, XRN2, VPS50,
WASHC2A, BAIAP2L1, ANKRD18A, ACSS2, CSNK1E, WDR12, ETFRF1, AHDC1, BANP, ZNF227, KATNAL1, CCDC107, JPT1, THOC2, GPAT4, POLR2A, MPC1, PLEKHA8, STON2, MAP6D1, RPUSD3, PDE6D, NFATC3, DBN1, CPEB3,
HOXA7, NLGN1, GLI4, RASSF7, RPL9, TRAF1, AP3B2, PGM5, ARB2A, ADCYAP1, COA6, MPPE1, GLI1, ARID4A, SMCHD1, ENC1, FAM86B1, BMS1, TPM3, XRN1, SLC27A6, AUTS2, RIGI, ZNF224, UBIAD1,
KPTN, AP1G2, FKBP15, TWF2, CNPY4, SDF4, PDCD7, C17orf75, SAXO6, ETNPPL, EPHX2, ASTN2, SLC35E2B, FGFRL1, SEMA4C, PIEZO1, EXOSC3, P4HTM, DHODH, BCAP29, USP11, SHISA5, SLC9A7, MNMIP1, UPK2,
FRS3, P4HB, PRR7, FBXO34, TATDN3, POLR2C, MAPK13, FHIT, ZNF337, ANKRD12, TERF2IP, PSMC2, PHYKPL, C1orf122, NIT2, DCAF1, PTDSS2, DDX50, CUL3, PSPH, FKBP7, CAPRIN1, YIPF7, ARSG, MAN1C1,
SIX5, CLDND1, RAB23, MAIP1, KBTBD2, PROSER3, IL17RA, SEH1L, BCAR1, ZNF451, DNAH2, CHM, MALT1, ARHGAP40, CCDC74B, KPNA3, PLK3, LLPH, SLC25A26, PYCR2, C6orf141, CMC4, NOTCH1, ORMDL3, CYP46A1,
SOCS4, TXNRD2, NR3C1, ZNF791, C10orf67, CKAP5, DBNDD2, MYCL, TARS1, SNTA1, ATG12, SUSD6, PGRMC2, NXN, RPRM, CAMKK1, SPG7, BRF1, AAAS, C8orf58, TMCC2, VPS41, SETD3, TJP1, MEF2D,
RGS3, PCIF1, TRIP12, ZNF629, TRAV8-2, APLF, ASS1, PPARA, RDH10, KDM5B, EMB, SEC23A, PURB, FANCE, NOL3, SMAD2, SLC7A7, NTN3, DGLUCY, H1-10, RPS18, NPRL3, RALY, SMARCA2, ITGA2,
FAM174C, DENND6B, DUSP6, SHTN1, RNPEPL1, PAIP1, ZC3H14, GRB2, MED30, ICA1L, COA4, PPP1CA, TTLL9, RSPH14, RAB11FIP5, ZNF706, DOCK7, SLC1A5, C2orf76, SORBS1, DHRS1, CASP2, TRIM7, PRSS8, SCAMP5,
WRN, EFHD1, RNF6, GMPPB, NBPF9, EIF5A, DGAT2, PUM2, PDCL3, SORT1, CHD8, HDIP1, ZNF516, SNF8, UBE3D, SOX8, NAA20, HSPE1-MOB4, NBL1, ZNF226, OARD1, P3H4, SDSL, PRICKLE2, RHBDF2,
PRCC, WDR45, DNAJC24, PRXL2C, CDCA8, DYRK4, PIM2, IFNAR2, TCEANC2, CHMP1B, SPTBN1, MEF2C, RPRML, MPHOSPH9, TEX22, RAB6B, KIF1B, GUK1, ADD1, C5orf47, LRRC23, MAD2L1, MYDGF, BCAS3, ZNF687,
FNDC3A, ZNFX1, CCP110, WDR48, ARRDC3, FGD4, OCRL, CRIP1, SLC25A17, RNF14, HLA-C, RARA, ARAP2, RPS28, ATG16L2, CUL9, PPP1R3E, IRGQ, ZNF555, SPNS2, TOB1, MNT, SESTD1, STXBP1, MTF2,
CNOT6L, LRRC40, ZFYVE1, SELENOW, SNX9, ELMOD2, AP3M1, VWDE, NAP1L1, ZNF654, PIBF1, TOMM22, ZNF248, LAMC2, PLAUR, DCP1A, MAZ, AKAP1, ARL2-SNX15, PMPCA, SLC6A8, PFKL, ERI1, AGBL4, FUT8,
LRRC75B, ISLR2, TATDN1, RNASEH2B, HTR7, TGFBR3L, MANF, EEF1A2, FZD6, BMP7, LOXL3, ZBTB38, XPO1, FAM131B, TNIK, SLC35F3, EFEMP2, RPS27, NEMP1, FASTK, EPB41, RRAS, ZCCHC14, PITX3, DRC1,
CFAP206, EIF4ENIF1, MEIS2, CHST12, PDIA6, LYRM2, BCL10, YAF2, DSCAML1, MKLN1, SPTLC2, METTL21A, NKX2-1, PEX6, PHLDB3, PRRC2A, RPL22, TXNDC15, PSME2, PAXX, YPEL4, PLA2G12A, MAGI1, PPP1R12C, ACOX1,
STX10, PRAG1, ID3, FLVCR1, MYO6, SLC31A1, NDUFA10, MICB, PCSK2, KLHL17, KIF15, MPP3, TRIM65, MCOLN3, TBC1D10A, IMP4, CYP2S1, COX20, GINS1, PCBD1, PLEKHG2, PLEKHG5, ASPSCR1, RAI14, ELANE,
ZNF232, APCDD1, PUSL1, ENPP1, DOP1B, MARCHF9, PGGHG, COLGALT2, CHST13, IFT56, SPRED3, TRAK1, GFPT1, DUT, SAMD8, FBXL14, KRT7, WNT9A, CHMP4B, SLC9A5, SDHAF3, STX8, DCLK1, CPT1C, RALGAPA1,
PTGR3, CAP2, TUBA1C, MIGA2, GTF3C1, USP12, SIRT7, SUCO, NDUFV2, PLEKHG4B, STOX2, RPS6KA2, SLMAP, MTA2, PNCK, PPP2R2C, TMEM229B, UPK3BL1, SLITRK3, BOLA1, TAF6L, APMAP, TASOR2, SELENOH, HOXB3,
CEP43, DMC1, CHTF18, SON, SNX1, NRAS, RHOG, CISH, TOR2A, CACNG6, HP1BP3, TACC1, ABL1, CCHCR1, MICAL3, C11orf91, CGGBP1, CHCT1, ALOX12B, PAAF1, RGS5, TNS1, DTWD1, PITPNM1, FAIM2,
BLTP3A, SMG7, FOXP1, POU2F1, COA8, OGFR, ARVCF, SEMA7A, CHD7, ZNF480, GALNT7, BEST4, BIRC3, TUBGCP6, PLPBP, KNSTRN, MRPL54, FCHSD2, SLC24A1, RPL7, CHMP3, COMMD4, DRC7, HSPBP1, EPSTI1,
WHAMM, VNN2, RADX, TAOK2, NOC4L, PAFAH1B2, PRIM2, TM2D3, HSPD1, MTARC2, SSX2IP, GCA, UNC5C, WNT5B, SLC40A1, GFI1, TIMM8A, TNK2, TDRKH, MSL1, FSAF1, ACVR2A, MAP2K5, GARIN5A, IRS4,
MSX1, RNF10, EMD, PDE3B, MATCAP1, NUDT19, NSL1, OLFM2, ISCA1, MAPKAP1, NBPF12, UQCR10, RXRA, REL, NPTX1, MTMR2, FBN3, TRAM2, YIPF1, ROR2, PHLPP2, NR3C2, HELQ, ZNF182, EMX2,
MAP3K11, RHOQ, WDR89, ARMH4, MYO18A, CACUL1, FUBP3, HRK, YOD1, OSBPL10, RFWD3, BTG1, FBLN7, RAB6A, FCSK, POLE2, SPCS1, ITGA7, KDM2B, FAM227B, HEMK2, SDC3, ZNF341, FAN1, H2AC11,
SPRYD7, ALKBH3, TGFBI, POLR3B, NOG, FAM177B, ZDHHC6, ENY2, PDGFB, HINT1, GLRX2, XRCC5, CASC3, SIGIRR, NBPF11, MFSD2A, MTHFD1L, ADAMTSL5, AGPAT3, ZNF57, BMI1, BMP2K, MARCHF4, CORO1C, UBE2H,
ARHGEF6, CIB2, DNM2, RGS20, CXXC5, FBXO33, ITIH4, INTS14, VPS33A, RO60, CAND2, UNG, ADGRG5, B3GALNT2, MAX, SH3BP4, GPR153, USB1, ZBTB18, INPP5K, ZNF292, METTL15, GPR146, ATP5MC2, ZBTB5,
CRLS1, MAML3, PITX2, PELO, GDAP1, DLAT, RXYLT1, NAV2, HELZ, KCNK10, COL27A1, UIMC1, FYN, YBX3, DDX60L, PHTF1, PPP6C, GCC2, INVS, TYW5, NXNL2, TMEM117, RASGRP2, CYRIB, L3HYPDH,
GAS7, LFNG, PAFAH1B1, PKDCC, ATR, PHF19, LRRC17, DONSON, SMAD7, ELOVL7, DHDDS, MRPL4, APPBP2, UNC5A, RIPPLY2, LMBR1, RNF103, RTF1, CNOT8, RAPGEF4, ROGDI, TTC23, NMRAL1, P2RX2, NUDT6,
HLA-DQA1, ATP1B1, REEP5, ERP44, C1QL4, CHAC1, FAHD1, FOXC1, PRICKLE4, DEDD2, GFPT2, ERCC5, TRAV13-1, COQ8B, HDAC5, MLEC, ABCG4, CXCL6, CIAO2A, SOWAHA, SCARB2, TIPARP, SNRPD2, WNT3, HSF2,
USP7, BCL7A, MEAK7, INTS10, GALNT14, ACVR2B, SLC27A1, SNRPC, MRPL28, MEX3C, PAICS, ZNF845, NANOS3, ALG10B, ACTR6, AKR7A2, TAF1D, POLN, DDX60, NBPF19, FOXB1, CARM1, PPP1CB, SERHL2, ST6GALNAC2,
BMP8A, CHCHD4, LDHA, SNAP91, KLHDC2, ARHGAP27, THAP4, BTBD7, B3GALNT1, RHOC, COX6A1, DDX41, PIGB, METTL26, GHRHR, CHML, NOP53, MGAT1, GBGT1, GPBP1L1, AMPH, GNPDA1, ITGAV, CCDC38, ASXL3,
LRRC57, PTPRG, SURF1, ABL2, INSM2, EPHB2, RNF220, LIN54, ARHGAP26, FRZB, DIDO1, ACBD5, KLHDC9, DPYSL5, LHX2, CNTNAP3, KITLG, PHC1, KCP, MLLT10, SLC35E2A, ZNF570, SET, PPM1K, POLR2J3,
MTCP1, FOXL1, NDUFS2, ENTREP3, MYCBP2, MTRFR, RPS6KA1, TLK1, MAGI2, LSM14B, ALDH7A1, SP3, CLGN, HECA, BNC2, GPD2, ZNF500, ZBTB35, ETV1, JMJD1C, TMEM134, SSC4D, MAP3K21, PCED1B, RSPH4A,
TFAP2A, SYNGAP1, TRAIP, ZMPSTE24, DGKQ, HNRNPAB, CERS2, SLC30A3, NTN1, RESF1, LRRC7, ANKEF1, EPM2A, DKK1, BIRC2, SMIM29, RNF144B, DDIAS, GON4L, SLC35D3, OXLD1, PSME3, TOP3B, RTL8C, ASMTL,
NSUN2, TMEM141, ZSWIM6, ZNF622, FEM1B, MYBL1, FAM204A, PAMR1, LPCAT1, DCAF13, SLAIN1, NEO1, SIVA1, ZNF277, ETNK2, CBFB, HABP4, ATP8B2, FAM199X, THOC7, BAG3, GNG8, CCT2, TLE3, RFXANK,
FOXJ1, GRB14, DACT1, MRPS31, AURKB, CLPTM1L, FUZ, A1BG, IFFO2, MB21D2, LATS2, RPL36, ZNF526, REXO2, LAMP1, TMEM14C, ITGB1, MRRF, TPCN2, ABHD17C, NEDD4L, MRPL45, HOOK2, ZCWPW2, CEPT1,
TUBB2A, SERP1, RNF123, UBL5, SPRY4, ANKRD11, ASH2L, ATP5MC1, PDP2, KCNK12, PPAT, ZFAND4, MYRIP, NCKAP5L, ADGRA3, MTERF4, GALNT1, RPP38, SLC38A9, LHFPL3, TAF10, OTULINL, ACBD7, ANXA11, BABAM2,
GTSE1, TAOK1, GRHPR, AAMP, TSC22D4, TXLNB, TMEM14B, ZNF557, C11orf52, TRIM36, LTB4R2, TSHZ1, PRKACB, SLC4A11, PIM3, EIF4A1, C1orf56, TANK, ILRUN, TAF5L, RETREG2, NT5M, DNAJB5, RHBDL3, AFG1L,
SLC25A28, ACYP2, TSC2, KDR, SIX2, SMARCAL1, SLC35C1, PACRG, ENTPD6, ZNF223, SELENOI, PLXDC1, BMP4, EMILIN2, DDX51, RBM42, LOC730098, UBE2V1, PPIA, JAG1, TLX3, LHX1, AKIRIN2, ARL8A, ITPR1,
LRRC8C, CLOCK, DUSP10, SETDB2, STAU2, EDEM3, TRAF3, GAS2L1, CDK5, HLA-DOA, PRICKLE3, RPUSD2, MXI1, ISYNA1, ZNF805, ZMYM6, GPHRB, TNFSF13, SNCAIP, ABHD16A, LRRC14, HCFC1, PAPSS1, KDELR1, STXBP5L,
HRH1, LAPTM4A, EXD1, EP300, SMIM8, SERINC5, GPR161, DRG2, DENND11, HMGCS1, MYPN, C6orf47, GSTZ1, CNOT6, RIPOR1, MEF2A, TACO1, NDUFA6, SEC22B, ATG2B, NRGN, TSKU, ANKIB1, PKMYT1, CIZ1,
NFE2L2, GLI3, PRSS27, ZDHHC24, ACD, EHD2, NUDT16, BEX3, ZNF799, PSMC4, ABCC3, ZMIZ1, STAMBP, RBPMS, PHYH, SNU13, SIN3A, RAB11FIP4, SPTAN1, TLE6, IDH3B, NABP1, ADAMTS17, C8orf88, ODAD4,
TCIRG1, LCMT1, SLC25A6, BBIP1, PTMS, EPHA3, SLC48A1, GSS, TCF7L1, ANKRD36B, PTK7, VARS2, ADGRB3, WDHD1, CDH2, USP25, RRAGC, FOXRED1, AASDHPPT, HOXA10, SOCS6, VAPA, ZNF563, INSIG2, RPL39,
ZNF143, MPRIP, NHSL1, MED12L, ESR2, WNT11, DPM3, DDX54, TBC1D9, MTRR, LIMS1, TULP4, RUSF1, CLU, LAMC1, TRAPPC3, CPE, SNAP47, PNMA2, UTP6, DDX3X, ZNF431, RC3H2, MORN4, RAD17,
CCDC112, LCN15, GTF2IRD1, UBTF, TLR5, ZNF680, C1QL2, POFUT3, CSNK1G2, TRAPPC10, ZNF319, ISG20, PDGFD, GK5, CFL1, IBTK, TOX3, ATP2B1, ELAVL2, ERI2, CFAP73, RUMY2, IGF2BP2, DIPK1A, RCN1,
FUS, EMC3, NOL12, SYTL1, NXT1, HDGFL2, GAS2L3, PEX14, PTBP1, ANXA4, ADCK1, ZBED4, ARHGAP24, HEXB, INHA, PRDM2, TMEM147, FERMT1, ST6GAL2, CT62, CORO2B, NCBP2, ATP6V0E1, MRPL51, SPATA20
